Disease: Papillary Renal Cell Carcinoma
Species: Homo sapiens
Database: DisGeNET, curated associations
UMLS: C1306837
Class: Neoplastic Process

Associated genes (128):
- MET (MET proto-oncogene, receptor tyrosine kinase): score 0.80; CGI, CLINGEN, CTD, ORPHANET; 9 papers
- MITF (melanocyte inducing transcription factor): score 0.50; CTD, ORPHANET; 1 papers
- PRCC (proline rich mitotic checkpoint control factor): score 0.43; CTD; 0 papers
- VHL (von Hippel-Lindau tumor suppressor): score 0.37; CTD; 9 papers
- TFE3 (transcription factor binding to IGHM enhancer 3): score 0.36; CTD; 0 papers
- KRT7 (keratin 7): score 0.32; CTD; 2 papers
- ERBB2 (erb-b2 receptor tyrosine kinase 2): score 0.31; CTD; 1 papers
- GSTP1 (glutathione S-transferase pi 1): score 0.31; CTD; 1 papers
- SLC2A1 (solute carrier family 2 member 1): score 0.31; CTD; 1 papers
- ELOC (elongin C): score 0.31; CTD; 1 papers
- ACHE (acetylcholinesterase (Yt blood group)): score 0.30; CTD; 1 papers
- ACY1 (aminoacylase 1): score 0.30; CTD; 1 papers
- ALAD (aminolevulinate dehydratase): score 0.30; CTD; 1 papers
- ALDH1A1 (aldehyde dehydrogenase 1 family member A1): score 0.30; CTD; 1 papers
- ALK (ALK receptor tyrosine kinase): score 0.30; CTD; 1 papers
- ALOX5 (arachidonate 5-lipoxygenase): score 0.30; CTD; 1 papers
- ALOX12B (arachidonate 12-lipoxygenase, 12R type): score 0.30; CTD; 1 papers
- ANXA4 (annexin A4): score 0.30; CTD; 1 papers
- APAF1 (apoptotic peptidase activating factor 1): score 0.30; CTD; 1 papers
- BIRC5 (baculoviral IAP repeat containing 5): score 0.30; CTD; 1 papers
- APRT (adenine phosphoribosyltransferase): score 0.30; CTD; 1 papers
- BCHE (butyrylcholinesterase): score 0.30; CTD; 1 papers
- CAPG (capping actin protein, gelsolin like): score 0.30; CTD; 1 papers
- CASP2 (caspase 2): score 0.30; CTD; 1 papers
- SCARB1 (scavenger receptor class B member 1): score 0.30; CTD; 1 papers
- CNN2 (calponin 2): score 0.30; CTD; 1 papers
- CRABP1 (cellular retinoic acid binding protein 1): score 0.30; CTD; 1 papers
- CRYAB (crystallin alpha B): score 0.30; CTD; 1 papers
- CTSB (cathepsin B): score 0.30; CTD; 1 papers
- CTSD (cathepsin D): score 0.30; CTD; 1 papers
- DAPK1 (death associated protein kinase 1): score 0.30; CTD; 1 papers
- EEF2 (eukaryotic translation elongation factor 2): score 0.30; CTD; 1 papers
- EPAS1 (endothelial PAS domain protein 1): score 0.30; CTD; 1 papers
- FLT1 (fms related receptor tyrosine kinase 1): score 0.30; CTD; 1 papers
- MTOR (mechanistic target of rapamycin kinase): score 0.30; CTD; 1 papers
- GJB1 (gap junction protein beta 1): score 0.30; CTD; 1 papers
- GRB7 (growth factor receptor bound protein 7): score 0.30; CTD; 1 papers
- GSTM1 (glutathione S-transferase mu 1): score 0.30; CTD; 2 papers
- GSTT1 (glutathione S-transferase theta 1): score 0.30; CTD; 2 papers
- HARS1 (histidyl-tRNA synthetase 1): score 0.30; CTD; 1 papers
- HSPA9 (heat shock protein family A (Hsp70) member 9): score 0.30; CTD; 1 papers
- HSPB1 (heat shock protein family B (small) member 1): score 0.30; CTD; 1 papers
- HSPD1 (heat shock protein family D (Hsp60) member 1): score 0.30; CTD; 1 papers
- IFNA2 (interferon alpha 2): score 0.30; CTD; 1 papers
- IL4R (interleukin 4 receptor): score 0.30; CTD; 2 papers
- IL6 (interleukin 6): score 0.30; CTD; 1 papers
- IL6R (interleukin 6 receptor): score 0.30; CTD; 1 papers
- IL13 (interleukin 13): score 0.30; CTD; 1 papers
- KCNMA1 (potassium calcium-activated channel subfamily M alpha 1): score 0.30; CTD; 1 papers
- KRT8 (keratin 8): score 0.30; CTD; 1 papers
- KRT32 (keratin 32): score 0.30; CTD; 1 papers
- L1CAM (L1 cell adhesion molecule): score 0.30; CTD; 1 papers
- LDHB (lactate dehydrogenase B): score 0.30; CTD; 1 papers
- M6PR (mannose-6-phosphate receptor, cation dependent): score 0.30; CTD; 1 papers
- MUC4 (mucin 4, cell surface associated): score 0.30; CTD; 1 papers
- NF2 (NF2, moesin-ezrin-radixin like (MERLIN) tumor suppressor): score 0.30; CTD; 1 papers
- OGG1 (8-oxoguanine DNA glycosylase): score 0.30; CTD; 0 papers
- PEBP1 (phosphatidylethanolamine binding protein 1): score 0.30; CTD; 1 papers
- PAK1 (p21 (RAC1) activated kinase 1): score 0.30; CTD; 1 papers
- PDHB (pyruvate dehydrogenase E1 subunit beta): score 0.30; CTD; 1 papers
- PGK1 (phosphoglycerate kinase 1): score 0.30; CTD; 1 papers
- PIK3CA (phosphatidylinositol-4,5-bisphosphate 3-kinase catalytic subunit alpha): score 0.30; CTD; 1 papers
- POMC (proopiomelanocortin): score 0.30; CTD; 1 papers
- PTEN (phosphatase and tensin homolog): score 0.30; CTD; 1 papers
- PTGS2 (prostaglandin-endoperoxide synthase 2): score 0.30; CTD; 1 papers
- PVALB (parvalbumin): score 0.30; CTD; 1 papers
- RELA (RELA proto-oncogene, NF-kB subunit): score 0.30; CTD; 1 papers
- RYR1 (ryanodine receptor 1): score 0.30; CTD; 1 papers
- SFRP2 (secreted frizzled related protein 2): score 0.30; CTD; 1 papers
- SLC5A3 (solute carrier family 5 member 3): score 0.30; CTD; 1 papers
- SOD2 (superoxide dismutase 2): score 0.30; CTD; 1 papers
- HNF1A (HNF1 homeobox A): score 0.30; CTD; 0 papers
- HNF1B (HNF1 homeobox B): score 0.30; CTD; 0 papers
- TGM2 (transglutaminase 2): score 0.30; CTD; 1 papers
- TP53 (tumor protein p53): score 0.30; CTD; 4 papers
- TSC1 (TSC complex subunit 1): score 0.30; CTD; 1 papers
- MLLT10 (MLLT10 histone lysine methyltransferase DOT1L cofactor): score 0.30; CTD; 1 papers
- KDM5C (lysine demethylase 5C): score 0.30; CTD; 1 papers
- BAP1 (BRCA1 associated deubiquitinase 1): score 0.30; CTD; 4 papers
- TAGLN2 (transgelin 2): score 0.30; CTD; 1 papers
- UNC5C (unc-5 netrin receptor C): score 0.30; CTD; 1 papers
- CRADD (CARD and death domain containing adaptor protein): score 0.30; CTD; 1 papers
- TNFSF10 (TNF superfamily member 10): score 0.30; CTD; 1 papers
- FPGT (fucose-1-phosphate guanylyltransferase): score 0.30; CTD; 1 papers
- INPP4B (inositol polyphosphate-4-phosphatase type II B): score 0.30; CTD; 1 papers
- RPL14 (ribosomal protein L14): score 0.30; CTD; 1 papers
- ADIPOQ (adiponectin, C1Q and collagen domain containing): score 0.30; CTD; 1 papers
- ZNF536 (zinc finger protein 536): score 0.30; CTD; 1 papers
- KEAP1 (kelch like ECH associated protein 1): score 0.30; CTD; 1 papers
- CUL7 (cullin 7): score 0.30; CTD; 1 papers
- NDRG1 (N-myc downstream regulated 1): score 0.30; CTD; 1 papers
- CPQ (carboxypeptidase Q): score 0.30; CTD; 1 papers
- BTG3 (BTG anti-proliferation factor 3): score 0.30; CTD; 1 papers
- AKAP13 (A-kinase anchoring protein 13): score 0.30; CTD; 1 papers
- RNF139 (ring finger protein 139): score 0.30; CTD; 0 papers
- PDXDC1 (pyridoxal dependent decarboxylase domain containing 1): score 0.30; CTD; 1 papers
- SYNE2 (spectrin repeat containing nuclear envelope protein 2): score 0.30; CTD; 1 papers
- PRAME (PRAME nuclear receptor transcriptional regulator): score 0.30; CTD; 1 papers
- YIPF3 (Yip1 domain family member 3): score 0.30; CTD; 1 papers
- PNKD (PNKD metallo-beta-lactamase domain containing): score 0.30; CTD; 1 papers
- SETD2 (SET domain containing 2, histone lysine methyltransferase): score 0.30; CTD; 2 papers
- SHANK1 (SH3 and multiple ankyrin repeat domains 1): score 0.30; CTD; 1 papers
- LRP1B (LDL receptor related protein 1B): score 0.30; CTD; 1 papers
- TET2 (tet methylcytosine dioxygenase 2): score 0.30; CTD; 1 papers
- PBRM1 (polybromo 1): score 0.30; CTD; 2 papers
- PIDD1 (p53-induced death domain protein 1): score 0.30; CTD; 1 papers
- AP5M1 (adaptor related protein complex 5 subunit mu 1): score 0.30; CTD; 1 papers
- FMN2 (formin 2): score 0.30; CTD; 1 papers
- SPTBN4 (spectrin beta, non-erythrocytic 4): score 0.30; CTD; 1 papers
- AHNAK (AHNAK nucleoprotein): score 0.30; CTD; 1 papers
- BIRC7 (baculoviral IAP repeat containing 7): score 0.30; CTD; 2 papers
- LMAN2L (lectin, mannose binding 2 like): score 0.30; CTD; 1 papers
- CARD11 (caspase recruitment domain family member 11): score 0.30; CTD; 1 papers
- SLC49A4 (solute carrier family 49 member 4): score 0.30; CTD; 0 papers
- NAV3 (neuron navigator 3): score 0.30; CTD; 1 papers
- ZNF765 (zinc finger protein 765): score 0.30; CTD; 1 papers
- NLRP12 (NLR family pyrin domain containing 12): score 0.30; CTD; 1 papers
- ZNF804A (zinc finger protein 804A): score 0.30; CTD; 1 papers
- CSMD3 (CUB and Sushi multiple domains 3): score 0.30; CTD; 2 papers
- LRRK2 (leucine rich repeat kinase 2): score 0.30; CTD; 1 papers
- ASB15 (ankyrin repeat and SOCS box containing 15): score 0.30; CTD; 1 papers
- DNHD1 (dynein heavy chain domain 1): score 0.30; CTD; 1 papers
- FAAH2 (fatty acid amide hydrolase 2): score 0.30; CTD; 1 papers
- FLCN (folliculin): score 0.30; CTD; 1 papers
- OR4C13 (olfactory receptor family 4 subfamily C member 13): score 0.30; CTD; 1 papers
- VMO1 (vitelline membrane outer layer 1 homolog): score 0.30; CTD; 1 papers
- MSGN1 (mesogenin 1): score 0.30; CTD; 1 papers
- FAM111B (FAM111 trypsin like peptidase B): score 0.30; CTD; 1 papers
